Organism: Rattus norvegicus
Source: miEAA, GO Annotations indirect mature

microRNAs (1):
rno-miR-210-5p

microRNA set: negative regulation of interleukin-5 production (GO:0032714)
